Organism: Homo sapiens
Source: ChEA3 tissue library, fibroblast
Content: genes co-expressed with the factor in samples of this tissue

Co-expressed genes (300):
IQUB, AC109829.1, RP11-146F11.4, PRR30, RP11-210K20.6, OR8B12, SMCO2, CTC-326K19.6, RHEBP3, RP11-9M16.3, MTND6P25, AL135791.1, RPSAP1, HOXA6, KIF27, SPATA12, TAS2R39, CH17-164J11.1, TAS2R40, AC010468.1, TTC29, OR2A25, RP11-417D4.1, C20orf141, USP9YP2,
RP11-804F13.2, PCOTH, RP11-211A18.1, RP11-451O13.1, ANKRD20A2P, C1GALT1P1, RP11-385D13.1, MTND2P21, BCAS2P1, RP11-390K5.1, RP13-210D15.1, PHACTR2, MTND2P5, C1GALT1C1L, RPS3P2, RPL12P19, TXNL1, TRMT61B, CTD-2017C7.3, LOC440461, AC018880.2, RP11-435F17.1, SLC28A3, RP11-341D18.2, COMMD2,
TRAPPC2P10, DAQB-143M3.10, RP13-824C8.2, RP11-393N4.1, ZNF112, CTBS, CTB-2L9.1, RP11-404K5.2, S100G, RP11-134K1.2, CLCP2, MRNIP, ATP5F1CP1, TREH, CYP21A1P, CNTD1, METTL5, SPMAP2L, TAF2, RP11-325O24.1, DPH3P1, KRT8P47, AC016716.1, KCNJ5-AS1, RP11-986E7.2,
MYBPC3, ATP6V1G1P7, ZNF230, RP11-400G3.3, SACK1C, NDUFA5P2, RPL23AP95, RP11-708L7.9, NDP, TMEM184C, AMER2, SNRPCP3, TMEM63C, OR2D3, RPL12P12, ZNF630, RPS3AP33, ZNF658B, AC009133.23, FTH1P4, MT-ND6, MTATP6P2, OR51A10P, RP11-232L2.1, RRAGC,
PCCB, ANXA10, CTC-312O10.2, DUX4L31, RP11-118G23.4, RPL17P35, RP11-1152B5.1, AC104651.3, RP11-35D5.4, MTND5P33, GAPDHP74, RP1-60G11.1, RP13-644M16.3, RP11-456A14.1, C10orf71, OR5AM1P, RPSAP75, ADAD1, SAR1A, OCLM, CXCL1P1, RPL9P31, HSPE1P2, FAM110A, RP11-152F13.10,
AP000889.2, MTIF2, IFTAP, RP11-119J18.1, CRISP2, RWDD3, AC022153.1, NUDT19P5, DLEC1, TM2D3, ARHGAP15, RP3-406C18.2, ADORA2B, GS1-259H13.7, PIP4K2A, RP11-5A11.1, IRGM, TMEM79, TMEM184A, RP11-159F24.2, LDHAL6A, NLRP5, ATP6V0E1, RP4-607J2.1, AC005722.4,
CHURC1-FNTB, MTND2P31, CLRN1, ZNF385C, MTND1P2, CCDC107, RP11-111F5.5, AL022397.1, H1-12P, KRR1, EAPP, BOLA2, RPL7, DNAI3, MAP1B, HIBCH, RBPJP5, CCDC7, UPF3AP3, RP11-203I2.2, RPL7P8, CIMAP3, ODAD2P1, CSNK1G2P1, AL928654.7,
KRTAP9-9, HMX3, THOC7, AC141586.5, EEF2K, RPSAP66, COX6B1P5, UTP11, PLD4, NDUFC2, MTATP6P9, CTB-47B8.4, CFAP20DC, RP11-667K14.8, KRTAP4-1, SNRNP35, PRH1, CMC1, CIDEB, TECRL, RNF208, VN1R93P, RP11-47I22.4, CTA-313A17.2, PPA1,
ELSPBP1, EIF4A1P3, MZB1, ALG8, RPL23AP74, DLD, AC007192.4, COMMD3-BMI1, NDUFA1, FAM120AOS, AC007386.3, UQCC2, DEGS2, PRAMEF5, RFTN2, POLR1G, FTH1P7, CD163, RP11-12N13.1, TMSB15B, AC004129.7, DTWD1, CTD-2510F5.6, SKP1P3, EEF1A1P36,
RPL37P23, RPL35P2, RP11-49K24.6, RP11-216N21.2, RP11-791G16.4, RPL7P50, NFYB, FMO3, RP11-432F4.2, SPINK9, COMMD1, RP1-37E16.12, AC008694.2, MEI1, RARS1, PGGT1B, RP11-478C6.2, ERICH6, ZNF735, BSPRY, PRPF40A, RP11-178L8.4, RAB11A, PIPSL, RP11-677O4.4,
AADACL2, AC002984.2, CD72, RP4-539M6.19, FTLP14, SNRPE, EXOC7P1, CTD-2046J7.1, RP11-114H23.3, RP11-96J19.1, RPLP1P11, DENND2D, ITGB7, CCDC89, ZNF701, SNX24, RP11-460G11.2, PPT2-EGFL8, RP11-462B18.3, RP11-357G3.2, CTSLP4, CTD-2207O23.10, RPF1, SLC15A2, THOC2,
LBX2, OR7E109P, SLC35D4, TAF13, ENTR1P2, RP11-629O4.1, RP11-229M1.2, NBPF13P, KRCC1, CNIH4, RPL7P12, MRPL51, RNF13, AC005251.3, AC079807.1, ATP5F1AP3, CTB-49A3.1, EDA2R, AP002962.1, RPL3P8, CTSLP6, PHB1P21, C1DP1, ZNF502, SLC39A4

Transcription factor: NR2E1 (nuclear receptor subfamily 2 group E member 1)
